Organism: Sus scrofa
Source: Gene Ontology annotations
Aspect: molecular function
Evidence codes: IBA biological aspect of ancestor

Genes annotated directly (3):
- Q15B89: enables, IBA
- SLC35D1 (solute carrier family 35 member D1): enables, IBA
- SLC35D2 (solute carrier family 35 member D2): enables, IBA

GO term: UDP-glucuronate transmembrane transporter activity
Enables the transfer of a UDP-glucuronic acid from one side of a membrane to the other. UDP-glucuronic acid is a substance composed of glucuronic acid in glycosidic linkage with uridine diphosphate.
Identifier: GO:0005461
Synonyms: UDP-glucuronic acid transmembrane transporter activity
Parent terms: is a pyrimidine nucleotide-sugar transmembrane transporter activity; is a carboxylic acid transmembrane transporter activity
